# TBK1

Organism: Homo sapiens
Source: Harmonizome dataset KEA Substrates of Kinases
Set type: kinase
Association: substrate-kinase associations from low-throughput or high-throughput phosphoproteomics data
Measurement: association by data aggregation

TANK-binding kinase 1. The NF-kappa-B (NFKB) complex of proteins is inhibited by I-kappa-B (IKB) proteins, which inactivate NFKB by trapping it in the cytoplasm. Phosphorylation of serine residues on the IKB proteins by IKB kinases marks them for destruction via the ubiquitination pathway, thereby allowing activation and nuclear translocation of the NFKB complex. The protein encoded by this gene is similar to IKB kinases and can mediate NFKB activation in response to certain growth factors. [provided by RefSeq, Oct 2010] (NCBI Entrez Gene Database, 29110)

Genes (13):
- AKT1 (AKT serine/threonine kinase 1)
- IKBKE (inhibitor of nuclear factor kappa B kinase subunit epsilon)
- IRF3 (interferon regulatory factor 3)
- IRF5 (interferon regulatory factor 5)
- IRF7 (interferon regulatory factor 7)
- NFKBIA (NFKB inhibitor alpha)
- OPTN (optineurin)
- PELI1 (pellino E3 ubiquitin protein ligase 1)
- RELA (RELA proto-oncogene, NF-kB subunit)
- SQSTM1 (sequestosome 1)
- STING1 (stimulator of interferon response cGAMP interactor 1)
- TBK1 (TANK binding kinase 1)
- TRAF3 (TNF receptor associated factor 3)

Link: http://www.ncbi.nlm.nih.gov/gene/29110
